GO term: transmembrane protein transporter activity
Species: Xenopus tropicalis
Database: Gene Ontology annotations
Description: Enables the transfer of a protein from one side of a membrane to the other.
Identifier: GO:0008320
Synonyms: protein transmembrane transporter activity
Parent terms: is a macromolecule transmembrane transporter activity; is a protein transporter activity
Aspect: molecular function
Evidence codes: IBA biological aspect of ancestor; IEA electronic annotation

Genes annotated directly (6):
- sec61a1 (Sec61 translocon alpha 1 subunit): enables, IBA
- sec61g (SEC61 translocon gamma subunit): enables, IEA
- sec62 (SEC62 homolog, preprotein translocation factor): enables, IBA
- timm23 (translocase of inner mitochondrial membrane 23 homolog): enables, IEA; IBA
- tomm40 (translocase of outer mitochondrial membrane 40 homolog): enables, IEA; IBA
- tomm40l (translocase of outer mitochondrial membrane 40 homolog-like): enables, IEA; IBA

Genes annotated directly: contributes to, IBA (5):
timm17a, timm17b, tomm20, tomm22, tomm70
